ANKRD52
Homo sapiens, Enrichr library BioPlex 2017

Set type: proteins that physically interact with the named protein or belong to its complex
Resource: http://bioplex.hms.harvard.edu/

Genes (15):
ZNF669 ZNF414 ZNF785 ZNF223 USP10 CAMK4 DCLRE1C CPNE5 FOXD4 ZNF263 HIF1AN TAFA3 TRMT2A PPP6R2 KIF2B
